Organism: Mus musculus
Source: PathWhiz, Enrichment Map gene sets
Note: members projected from human orthologs

Genes (40):
- Abcc8 (ATP-binding cassette, sub-family C member 8)
- Abcc9 (ATP-binding cassette, sub-family C member 9)
- Adrb1 (adrenergic receptor, beta 1)
- Atp1a1 (ATPase, Na+/K+ transporting, alpha 1 polypeptide)
- Atp1a2 (ATPase, Na+/K+ transporting, alpha 2 polypeptide)
- Atp1a3 (ATPase, Na+/K+ transporting, alpha 3 polypeptide)
- Atp1b1 (ATPase, Na+/K+ transporting, beta 1 polypeptide)
- Atp1b2 (ATPase, Na+/K+ transporting, beta 2 polypeptide)
- Atp1b3 (ATPase, Na+/K+ transporting, beta 3 polypeptide)
- Atp2a2 (ATPase, Ca++ transporting, cardiac muscle, slow twitch 2)
- Cacna1c (calcium channel, voltage-dependent, L type, alpha 1C subunit)
- Cacna1g (calcium channel, voltage-dependent, T type, alpha 1G subunit)
- Cacna1h (calcium channel, voltage-dependent, T type, alpha 1H subunit)
- Cacna2d2 (calcium channel, voltage-dependent, alpha 2/delta subunit 2)
- Cacnb1 (calcium channel, voltage-dependent, beta 1 subunit)
- Chrm2 (cholinergic receptor, muscarinic 2, cardiac)
- Dlg1 (discs large MAGUK scaffold protein 1)
- Hcn4 (hyperpolarization-activated, cyclic nucleotide-gated K+ 4)
- Kcna5 (potassium voltage-gated channel, shaker-related subfamily, member 5)
- Kcnd3 (potassium voltage-gated channel, Shal-related family, member 3)
- Kcne1 (potassium voltage-gated channel, Isk-related subfamily, member 1)
- Kcne2 (potassium voltage-gated channel, Isk-related subfamily, gene 2)
- Kcnh2 (potassium voltage-gated channel, subfamily H (eag-related), member 2)
- Kcnj11 (potassium inwardly rectifying channel, subfamily J, member 11)
- Kcnj2 (potassium inwardly-rectifying channel, subfamily J, member 2)
- Kcnj3 (potassium inwardly-rectifying channel, subfamily J, member 3)
- Kcnj4 (potassium inwardly-rectifying channel, subfamily J, member 4)
- Kcnj5 (potassium inwardly-rectifying channel, subfamily J, member 5)
- Kcnj8 (potassium inwardly-rectifying channel, subfamily J, member 8)
- Kcnk1 (potassium channel, subfamily K, member 1)
- Kcnq1 (potassium voltage-gated channel, subfamily Q, member 1)
- Prkaca (protein kinase, cAMP dependent, catalytic, alpha)
- Prkar1a (protein kinase, cAMP dependent regulatory, type I, alpha)
- Ryr2 (ryanodine receptor 2, cardiac)
- Scn5a (sodium channel, voltage-gated, type V, alpha)
- Slc8a1 (solute carrier family 8 (sodium/calcium exchanger), member 1)
- Snta1 (syntrophin, acidic 1)
- Sntb1 (syntrophin, basic 1)
- Sntb2 (syntrophin, basic 2)
- Tpm2 (tropomyosin 2, beta)

Pathway: Carteolol Action Pathway
Identifier: PW000634
